negative regulation of uterine smooth muscle contraction (GO:0070473)
Mus musculus, miEAA, GO Annotations indirect mature

microRNAs (1):
- mmu-let-7b-5p
